# nucleosome array spacer activity

Organism: Saccharomyces cerevisiae S288C
Source: Gene Ontology annotations
Aspect: molecular function
Evidence codes: IBA biological aspect of ancestor; IGI genetic interaction; IMP mutant phenotype

A histone octamer slider activity that spaces nucleosomes along chromosomal DNA. This activity is involved in assembling chromatin in uniform nucleosome arrays to regulate transcription by RNA polymerases I, II, and III, as well as DNA replication, recombination and repair.

Genes annotated directly (2):
- CHD1 (chromatin-remodeling ATPase CHD1): enables, IGI with ISW1 PMID:21940898; IGI with ISW1 PMID:26861626; IMP PMID:26861626
- ISW1 (chromatin-remodeling ATPase ISW1): enables, IGI with CHD1 PMID:21940898; IGI with CHD1 PMID:26861626; IMP PMID:26861626; IBA

Genes annotated directly: enables, IBA (6):
STH1 HDA3 IRC5 FUN30 SNF2 ISW2

Identifier: GO:0140750
Synonyms: nucleosome array spacing activity
Parent terms: is a histone octamer slider activity
